Organism: Gallus gallus
Source: Gene Ontology annotations
Aspect: biological process
Evidence codes: IEA electronic annotation; ISS sequence or structural similarity

Genes annotated directly (4):
- PTPRC (protein tyrosine phosphatase, receptor type C): involved in, IEA
- TIMELESS (timeless circadian clock): involved in, IEA
- TIPIN (TIMELESS interacting protein): involved in, IEA; ISS
- UPF1 (UPF1, RNA helicase and ATPase): involved in, IEA

Further genes annotated to more specific terms (73):
A0A8V0Z9W4, ABCB1LA, ACVR1B, AKAP8, AKAP8L, ANAPC1, ANAPC2, ARPP19, ATVR1, BRSK1, CCNA1, CCNA2, CCNB1, CCNB3, CCND1, CCND2, CCND3, CCNE1, CCNF, CCNG1, CCNI, CCNI2, CCNJ, CCNJL, CCNO,
CDC25A, CDC27, CDK1, CDK10, CDK14, CDK2, CDK3, CDK6, CDKN1B, CHMP2A, CHMP4B, CHMP7, CKS1B, CKS2, CTDP1, E2F3, ENSA, FBXL15, FBXO43, FOXM1, GPR132, HINFP, KDM8, KHDRBS1, LATS1,
LATS2, MASTL, MYC, NDC80, NEK2, NPAT, PLCB1, PLK1, PLK2, PLK3, POLE, PPP2R2D, RCC1, RPS6KB1, SKP2, SPAST, TACC3, TAF2, TPD52L1, TRIM71, USH1C, USP22, USP37

GO term: cell cycle phase transition
The cell cycle process by which a cell commits to entering the next cell cycle phase.
Identifier: GO:0044770
Synonyms: cell cycle transition
Parent terms: is a cell cycle process
Child terms with annotated genes: meiotic cell cycle phase transition (1); mitotic cell cycle phase transition (69); metaphase/anaphase transition of cell cycle (4); cell cycle G2/M phase transition (28); cell cycle G1/S phase transition (35)
